FOXC2 (forkhead box C2)
Homo sapiens, TFLink, small- and large-scale evidence

Targets (1):
- ANGPT2 (angiopoietin 2)
